GeneRIF Biological Term Annotations
Organism: Homo sapiens
Source: Harmonizome
Statements describing functions of genes distilled from biomedical publications

## leukemiamenin
Genes: KMT2A, MEN1

## pigmentationrelated
Genes: MC1R, OCA2, SLC45A2, TYR

## death2
Genes: PRKN, PDCD2

## proteintagged
Genes: CD81, CLDN1, DRD1, DRD2, KRT18

## weightimproved
Genes: LDLR, PCSK9

## gpr81
Genes: HCAR1, HCAR2, HCAR3, PPARG

## saccular
Genes: FGF10, GJB2, NR4A2, TGFBR1, TGFBR2

## ivs25ga
Genes: PAH, SDHD

## protein70
Genes: BAG3, HMOX1, HSPA1A, HSPA4, MAPK8

## density93
Genes: DLG2, GRIN2B

## recessivenonsyndromic
Genes: GJB2, GJB6

## proteinphosphatidylinositol3
Genes: ATP6AP2, REN

## earlypregnancy
Genes: IFNG, IL1B, IL2, NAMPT

## ofqnociceptin
Genes: NFKB1, PNOC

## leukemiamyelodysplastic
Genes: CBL, FANCD2, GATA2, MECOM

## bodyweight
The mass or quantity of heaviness of an individual. It is expressed by units of pounds or kilograms. (Experimental Factor Ontology, EFO_0004338)
Genes: COMT, HMGCR, PLIN1, TPH1

## bindingegf
Genes: HBEGF, PRKCD

## feverdengue
Genes: CCL2, PLG

## membranepermeable
Genes: CATSPER1, FPR2, PTEN

## coativator
Genes: ATF2, POU2F2

## lossdriven
Genes: LATS1, LATS2, NF2, DCAF1

## apoptosisinduced
Genes: CASP3, EGFR, SIGLEC5

## tumorproduced
Genes: IL1B, PTGS2, WT1

## pmldlinked
Genes: GJA1, GJC2

## ventricularlv
Genes: MMP9, SPP1

## vesiclemediated
Genes: CMTM5, NPC1, SNCA

## ionophores
Genes: CAMKK2, PRKAA2, TRPM7

## leukemiarelated
Genes: RUNX1, RUNX1T1

## rated
Genes: HTR1A, HTR2A, OXTR

## tumortargeted
Genes: PINX1, SEMA3A, SOCS1

